# Creb3 (cAMP responsive element binding protein 3)

Organism: Mus musculus
Source: RegNetwork

Targets (31):
Akt1 Akt2 Akt3 Aqp2 Arc Bcl2 Bdnf Camk2a Camk2b Camk2d Camk2g Camk4 Crebbp Crh Ep300 Fos Fosb Gsk3b Mapk1 Mapk3 Mcl1 Mitf Npy Pcna Pdyn
Ppp1ca Ppp1cb Ppp1cc Prkaca Prkacb Prkx
